# PBMC-L3-AXL+ Myeloid Dendritic Cell

Organism: Homo sapiens
Source: Enrichr library Azimuth 2023
Set type: marker genes of a cell type
Resource: https://azimuth.hubmapconsortium.org/

Genes (9):
- CLEC4C (C-type lectin domain family 4 member C)
- GAS6 (growth arrest specific 6)
- IL3RA (interleukin 3 receptor subunit alpha)
- LGMN (legumain)
- LILRA4 (leukocyte immunoglobulin like receptor A4)
- LTK (leukocyte receptor tyrosine kinase)
- PPP1R14A (protein phosphatase 1 regulatory inhibitor subunit 14A)
- SCN9A (sodium voltage-gated channel alpha subunit 9)
- SCT (secretin)
